protein C inhibitor-PLAU complex
Canis lupus familiaris, Gene Ontology annotations

A heterodimeric protein complex that contains protein C inhibitor (SERPINA5) and urokinase-type plasminogen activator (PLAU); formation of the complex inhibits the serine protease activity of urokinase-type plasminogen activator.

Identifier: GO:0036027
Synonyms: PCI-PLAU complex; plasma serine protease inhibitor-PLAU complex; protein C inhibitor-U-plasminogen activator complex; protein C inhibitor-uPA complex; protein C inhibitor-urokinase-type plasminogen activator complex; serpin A5-PLAU complex
Parent terms: is a serine protease inhibitor complex
Aspect: cellular component
Evidence codes: IEA electronic annotation

Genes annotated directly (1):
- SERPINA5 (serpin family A member 5): part of, IEA
